Set: TG(15:0/20:3n6/16:0)
Species: Homo sapiens
Database: Harmonizome dataset HMDB Metabolites of Enzymes
Link: http://www.hmdb.ca/metabolites/HMDB43483
Set type: metabolite
Association: protein-metabolite associations by manual literature curation
Measurement: association by literature curation

Genes (34):
CPT1B PNPLA4 LIPG APOA1 MGLL PNLIPRP1 MOGAT2 APOE MOGAT3 APOA4 PNLIPRP2 MTTP LIPE CETP LIPF CPT1A CD36 APOB LIPA PLB1 LPL DGAT2 CPT2 DGAT1 APOC3
PNLIP CES1 P4HB LIPC MOGAT1 CEL APOA5 SLC27A1 PNPLA3
